Factor: BAP1 (BRCA1 associated deubiquitinase 1) (part 1 of 2)
Species: Homo sapiens
Database: GTRD 20.06
Method: at least one ChIP-seq meta-cluster of the factor in the promoter, -1000 to +100 bp from the transcription start site

Bound genes (4681):
AAAS, AADAT, AAGAB, AAMDC, AAMP, AAR2, AARS2, AASDH, ABCA11P, ABCB10, ABCB9, ABCC3, ABCE1, ABCF1, ABCF2, ABHD11, ABHD13, ABHD16A, ABHD17B, ABHD18, ABHD5, ABI2, ABITRAM, ABL1, ABR,
ABRAXAS2, ABT1, ABTB1, AC004706.1, AC004908.2, AC005288.1, AC005332.4, AC005342.1, AC005523.1, AC005696.1, AC005759.1, AC006483.2, AC008443.4, AC008572.1, AC008686.1, AC008735.2, AC008738.1, AC008763.1, AC009126.1, AC009133.4, AC009403.2, AC009487.1, AC009487.3, AC009812.1, AC009961.1,
AC010327.5, AC010336.1, AC010654.1, AC010907.2, AC011498.1, AC012313.9, AC012358.3, AC013726.1, AC015726.2, AC015795.1, AC015802.4, AC015849.2, AC016405.2, AC016738.1, AC016773.1, AC018653.1, AC018730.1, AC020978.4, AC022098.4, AC022154.1, AC023509.3, AC027031.2, AC027307.1, AC034102.3, AC053503.5,
AC067750.1, AC067930.1, AC068205.2, AC068473.5, AC068724.1, AC069185.1, AC069213.1, AC073314.1, AC073389.1, AC073508.3, AC074286.1, AC078846.1, AC078850.2, AC078929.1, AC079305.1, AC083843.2, AC087623.2, AC090527.3, AC090607.5, AC090844.2, AC091271.1, AC092720.1, AC092944.1, AC093503.1, AC098934.4,
AC100778.3, AC100791.2, AC100835.1, AC103724.3, AC104662.2, AC106028.2, AC108752.1, AC110769.2, AC113608.2, AC114271.1, AC114956.1, AC116036.2, AC118553.1, AC118754.2, AC120024.1, AC125494.1, AC133550.3, AC134682.1, AC135048.3, AC135050.5, AC138207.4, AC139530.1, AC145285.3, AC233992.3, AC242426.2,
AC242426.3, AC243585.2, AC245014.3, ACACA, ACAD9, ACAT1, ACBD4, ACBD5, ACO2, ACOT13, ACOX3, ACP2, ACSF3, ACSS2, ACTB, ACTG1, ACTN4, ACTR10, ACTR3, ACTR3B, ACTR6, ACVR2B, AD000671.3, ADAM17, ADAM22,
ADAMTSL5, ADAP2, ADAR, ADAT1, ADAT2, ADGRE3, ADGRL1, ADGRV1, ADNP, ADPGK, ADPRHL1, ADPRM, ADPRS, ADRA1A, ADRM1, ADSS1, AF111167.1, AFF1, AFF4, AFF4-DT, AFMID, AGA, AGBL3, AGK, AGK-DT,
AGO1, AGO3, AGR3, AGRN, AHCY, AIRIM, AK2, AK6, AKAP10, AKAP11, AKAP17A, AKIRIN1, AKIRIN2, AKR1B1, AKT1S1, AKT2, AL021878.2, AL023803.3, AL031665.2, AL034428.1, AL035701.1, AL049780.2, AL080276.2, AL109614.1, AL109811.4,
AL118558.3, AL132801.1, AL133551.1, AL136301.1, AL137802.2, AL137856.1, AL138995.1, AL139286.2, AL139288.1, AL157813.1, AL158835.2, AL160291.1, AL160313.1, AL162171.1, AL353622.2, AL353708.1, AL353708.3, AL355482.1, AL356488.2, AL358472.4, AL359878.1, AL392046.1, AL449266.1, AL451007.2, AL451085.1,
AL513320.1, AL591503.1, AL591845.1, AL592295.4, AL596094.1, AL627171.1, AL645941.1, AL732314.6, ALDH1A2, ALDH4A1, ALDH6A1, ALDOA, ALG10, ALG10B, ALG2, ALG3, ALKBH2, ALKBH5, ALKBH8, ALOXE3, AMBRA1, AMD1, AMDHD2, AMER1, AMOTL2,
ANAPC10, ANAPC2, ANAPC5, ANG, ANGEL1, ANK3, ANKFY1, ANKMY2, ANKRD11, ANKRD12, ANKRD13A, ANKRD13C, ANKRD13C-DT, ANKRD17, ANKRD17-DT, ANKRD24, ANKRD40, ANKRD50, ANKRD52, ANKRD6, ANKS6, ANO10, ANP32B, AOPEP, AP000769.2,
AP001160.3, AP001412.1, AP001437.1, AP003064.2, AP005329.3, AP1B1, AP1G1, AP2A2, AP2B1, AP2M1, AP2S1, AP3B1, AP3M2, AP3S1, AP3S2, AP4E1, AP4M1, AP5B1, AP5M1, APBB2, APIP, APOL2, APPL2, APRT, APTR,
APTX, AQP7, AQR, ARB2A, AREL1, ARF3, ARF4, ARFGAP3, ARFIP1, ARFIP2, ARFRP1, ARHGAP1, ARHGAP11B-DT, ARHGAP19, ARHGAP19-SLIT1, ARHGAP27, ARHGAP4, ARHGAP45, ARHGAP5, ARHGEF1, ARHGEF12, ARHGEF19, ARHGEF7, ARID1A, ARID3B,
ARID4A, ARID4B, ARID5B, ARIH1, ARIH2, ARL1, ARL14EP, ARL4A, ARL5A, ARL5B, ARL6, ARL6IP1, ARL6IP6, ARL8B, ARMC8, ARMH3, ARPC4, ARPC4-TTLL3, ARPC5L, ARPP19, ARRDC1-AS1, ARRDC3, ARRDC3-AS1, ASB6, ASB8,
ASF1A, ASH1L, ASH2L, ASNS, ASNSD1, ASPH, ASPSCR1, ASXL1, ASXL2, ATAD2B, ATAD3B, ATE1, ATF1, ATF2, ATF6, ATF6-DT, ATF7IP, ATG101, ATG12, ATG13, ATG14, ATG16L2, ATG2A, ATG4C, ATG5,
ATG7, ATL2, ATM, ATMIN, ATN1, ATP13A1, ATP13A3, ATP13A4, ATP1A1-AS1, ATP5F1A, ATP5MC1, ATP5ME, ATP5MF, ATP5MF-PTCD1, ATP5MJ, ATP5MK, ATP5PB, ATP5PF, ATP6V0A2, ATP6V0D1, ATP6V0D1-DT, ATP6V1G1, ATP6V1G2, ATP6V1G2-DDX39B, ATP9B,
ATPAF2, ATPSCKMT, ATR, ATXN10, ATXN1L, ATXN2, ATXN2-AS, ATXN2L, ATXN7, ATXN7L3B, AUH, AUP1, AURKA, AURKAIP1, AVPI1, AXIN1, AZI2, B3GALT9, B3GAT3, B4GALT4, B4GALT7, BAG3, BAG6, BAHCC1, BAIAP2,
BAIAP2-DT, BAK1, BANF1, BANP, BAP1, BARHL1, BAZ2A, BBC3, BBS1, BBS10, BBS5, BBX, BCAR3, BCAS2, BCAS3, BCAS4, BCAT2, BCCIP, BCKDHA, BCKDK, BCL2, BCL2L1, BCL6, BCL7B, BCL9,
BCLAF1, BECN1, BEND3, BET1L, BFSP1, BHLHE40, BICD2, BIN3, BIRC5, BKGD, BLCAP, BLOC1S1, BLOC1S5, BLOC1S5-TXNDC5, BLOC1S6, BLZF1, BMF, BMPR1A, BMPR1B, BMS1, BMS1P4, BMS1P4-AGAP5, BNIP1, BNIP2, BNIP3,
BNIP3L, BOD1, BOD1L1, BOLA1, BOP1, BORCS7, BPTF, BRCA1, BRD10, BRD2, BRD3, BRD3OS, BRD9, BRF1, BRF2, BRIX1, BRMS1, BRPF1, BRSK2, BRWD1, BSCL2, BTAF1, BTBD10, BTD, BTG3,
BTRC, BUB1B, BUD13, BUD13-DT, BUD31, BZW2, C10orf143, C10orf88, C11orf58, C11orf65, C11orf68, C12orf43, C12orf76, C17orf100, C17orf75, C18orf32, C19orf12, C19orf44, C19orf48P, C19orf53, C1D, C1orf35, C1orf52, C1orf53, C1orf74,
C1QBP, C21orf91, C2CD3, C2CD5, C2orf42, C3orf38, C4orf36, C5AR1, C5orf24, C5orf34, C6orf47, C6orf62, C6orf89, C7orf57, C8orf33, C8orf44, C8orf58, C8orf82, C9orf163, C9orf43, C9orf72, C9orf78, C9orf85, CA11, CAAP1,
CACNA1H, CACNA2D4, CACTIN, CACYBP, CALCOCO1, CALD1, CALM1, CALM2, CALM3, CALR3, CAMK2G, CAMLG, CAND1, CANT1, CAP1, CAPN10, CAPRIN1, CAPS2, CARD8, CARMIL1, CARS2, CASC18, CASC2, CASD1, CASP3,
CASP9, CASZ1, CATSPER2P1, CBLL1, CBLN3, CBX1, CBX3, CBX8, CBY1, CCAR1, CCAR2, CCDC112, CCDC117, CCDC124, CCDC137, CCDC14, CCDC146, CCDC157, CCDC159, CCDC163, CCDC174, CCDC186, CCDC191, CCDC28A, CCDC28A-AS1,
CCDC30, CCDC34, CCDC43, CCDC47, CCDC59, CCDC69, CCDC71, CCDC77, CCDC83, CCDC85C, CCDC86, CCDC88A, CCDC88B, CCDC97, CCHCR1, CCNB2P1, CCNB3, CCNC, CCND1, CCNDBP1, CCNG2, CCNI, CCNJ, CCNL1, CCNT1,
CCNY, CCP110, CCPG1, CCT4, CCT5, CCT6B, CCT7, CCT8, CCZ1, CCZ1B, CD101-AS1, CD24, CD320, CD99P1, CDADC1, CDC123, CDC20, CDC20-DT, CDC25B, CDC25C, CDC27, CDC37L1, CDC37L1-DT, CDC40, CDC42,
CDC50A, CDC5L, CDCA2, CDCA3, CDCA5, CDH13-AS2, CDIPT, CDIPTOSP, CDK11A, CDK11B, CDK12, CDK13, CDK17, CDK4, CDK5, CDK5RAP1, CDK5RAP2, CDK7, CDK8, CDKL3, CDKL4, CDKN2AIP, CDKN2C, CDKN2D, CDON,
CDS1, CECR2, CELF1, CELSR3, CEMIP2, CENPB, CENPH, CENPN, CENPO, CENPP, CENPQ, CENPT, CENPU, CENPW, CEP128, CEP250, CEP290, CEP350, CEP44, CEP95, CERT1, CES2, CFAP144, CFAP221, CFAP298,
CFAP298-TCP10L, CFAP36, CFAP418, CFAP45, CFAP46, CFAP57, CFAP68, CFAP70, CFAP96, CFAP99, CFL2, CFLAR, CGGBP1, CGRRF1, CHAF1A, CHCHD3, CHD2, CHD6, CHD8, CHD9, CHFR, CHIC2, CHID1, CHLSN, CHMP1B,
CHMP4B, CHMP6, CHMP7, CHPF, CHRNE, CHTF8, CHUK, CHURC1, CHURC1-FNTB, CIAO2B, CIAO3, CIAPIN1, CIC, CIDECP1, CIPC, CIRBP, CIRSR, CISD3, CITED2, CIZ1, CKLF, CKLF-CMTM1, CKMT2-AS1, CLASP1, CLASRP,
CLCC1, CLCN6, CLDN1, CLDN16, CLEC16A, CLK1, CLK3, CLN8, CLN8-AS1, CLNS1A, CLP1, CLPB, CLPP, CLPTM1L, CLTC, CLUH, CMC2, CMIP, CMTR1, CMTR2, CNBD2, CNEP1R1, CNGA4, CNIH1, CNIH2,
CNKSR3, CNN3, CNNM3, CNOT4, CNOT6, CNOT7, CNOT8, CNP, CNPY2, CNST, CNTD1, COA1, COA3, COA5, COASY, COG3, COG4, COG5, COG8, COIL, COL27A1, COLEC11, COMMD1, COMMD2, COMMD6,
COMMD9, COMTD1, COPA, COPB1, COPB2, COPB2-DT, COPRS, COPS2, COPS4, COPS5, COPS6, COPS7A, COPS7B, COPS8, COPS8-DT, COPS9, COQ2, COQ4, COQ6, COQ7, COQ7-DT, COQ9, CORO1C, COX10, COX10-DT,
COX11, COX15, COX16, COX18, COX19, COX5A, COX7A2, COX7A2L, COX7B, COX7C, COX8A, CPB2-AS1, CPEB3, CPEB4, CPSF1, CPSF2, CPSF3, CPSF4, CPSF7, CRACDL, CRADD, CRBN, CREB3, CREB3L4, CREBL2,
CREBRF, CREBZF, CREM, CRIM1, CRIM1-DT, CRIPT, CRK, CRKL, CRLF3, CROCCP2, CROT, CRTC1, CRTC2, CRYZ, CSAD, CSDE1, CSK, CSNK1G1, CSNK2B, CSPP1, CSRNP2, CSRP1, CSRP1-AS1, CSTB, CSTF1,
CSTF3, CSTF3-DT, CSTPP1, CTDP1, CTDP1-DT, CTDSP2, CTDSPL2, CTH, CTNNA1, CTNNA1-AS1, CTNNB1, CTNNBL1, CTR9, CTSH, CTU1, CTU2, CUEDC1, CUEDC2, CUL2, CUL4A, CUL4B, CUL5, CUL7, CUTA, CUTC,
CWC15, CWC22, CWC25, CWF19L1, CWF19L2, CYB561A3, CYB561D1, CYB561D2, CYB5D1, CYB5D2, CYREN, CYTH2, CZIB, CZIB-DT, DAB1, DAB2IP, DAP3, DAPK3, DARS1, DARS1-AS1, DAXX, DBP, DBR1, DCAF13, DCAF16,
DCAF6, DCAKD, DCDC1, DCLRE1A, DCP1A, DCP1B, DCPH1, DCTN2, DCTN5, DCTN6, DCTN6-DT, DCUN1D2, DDAH1, DDB2, DDIAS, DDOST, DDX1, DDX11L10, DDX11L17, DDX11L5, DDX18, DDX19A, DDX19A-DT, DDX21, DDX23,
DDX27, DDX41, DDX42, DDX46, DDX47, DDX5, DDX50, DDX51, DDX54, DDX55, DDX59, DEF8, DELE1, DENND1A, DENND2B, DENND6B, DENR, DEPTOR, DERA, DERL2, DESI2, DET1, DFFA, DGAT1, DGAT2,
DGAT2-DT, DGKD, DGKZ, DGLUCY, DHDDS, DHFR2, DHPS, DHRS1, DHRS13, DHTKD1, DHX16, DHX30, DHX33, DHX35, DHX37, DHX40, DHX8, DIABLO, DIAPH1, DICER1, DICER1-AS1, DIDO1, DIP2A, DIP2B, DIS3,
DIS3L, DIS3L-AS1, DIS3L2, DISP3, DIXDC1, DKFZP434A062, DKKL1, DLC1, DLEU2, DLG4, DLGAP4-AS1, DLL1, DLST, DLX5, DMAC2, DMAP1, DMGDH, DMKN, DMWD, DNAAF19, DNAAF3, DNAH11, DNAH2, DNAH6, DNAI1,
DNAI7, DNAJB1, DNAJB11, DNAJB12, DNAJB2, DNAJB6, DNAJC11, DNAJC14, DNAJC16, DNAJC2, DNAJC24, DNAJC25, DNAJC25-GNG10, DNAJC7, DNASE1, DNLZ, DNM1, DNM1L, DNMT1, DNMT3B, DNTTIP1, DNTTIP2, DOCK7, DOCK7-DT, DOHH,
DOT1L, DPH1, DPH3, DPH7, DPM1, DPM2, DPP8, DPP9, DPY19L4, DR1, DRAM1, DRAP1, DRC3, DRC4, DRG2, DSTN, DSTYK, DTD1, DTWD1, DTWD2, DUS1L, DUS2, DUS4L, DUSP11, DUSP12,
DUSP19, DUSP6, DUT, DXO, DYNC1I2, DYNC2H1, DYNLL1, DYNLL2, DYNLL2-DT, DYNLT2, DYNLT2B, DYRK1A, E2F4, E2F6, E4F1, EAPP, EARS2, EBAG9, EBNA1BP2, ECD, ECE2, ECHDC3, ECI1, ECSIT, EDC4,
EDF1, EDRF1, EDRF1-DT, EED, EEF1A1P23, EEF1AKMT2, EEF1AKMT3, EEF1B2, EEF1D, EEF2, EEF2K, EEFSEC, EEIG2, EFCAB10, EFCAB7, EFHB, EFHC1, EFHD1, EFNB3, EFTUD2, EHBP1, EHD1, EHMT1, EIF1AD, EIF1B,
EIF2A, EIF2AK1, EIF2B1, EIF2B5, EIF2D, EIF2S2, EIF2S3, EIF3B, EIF3D, EIF3E, EIF3F, EIF3G, EIF3H, EIF3J-DT, EIF3K, EIF4A1, EIF4A3, EIF4E2, EIF4G2, EIF4H, EIF5, EIF5A, EIF5B, EIF6, EIPR1,
ELAVL1, ELF2, ELK4, ELL, ELL3, ELMO2, ELOC, ELOVL6, ELP1, ELP2, ELP3, ELP6, EMC1, EMC1-AS1, EMC10, EMC3, EMC4, EMC7, EMD, EME1, EME2, EMG1, EMG1-1, EML2, EMSY,
EMSY-DT, ENDOV, ENO1, ENOPH1, ENPP3, ENPP4, ENSG00000100101, ENSG00000105793, ENSG00000111671, ENSG00000115239, ENSG00000120709, ENSG00000124224, ENSG00000140650, ENSG00000144455, ENSG00000144785, ENSG00000148362, ENSG00000159216, ENSG00000159239, ENSG00000163156, ENSG00000166272, ENSG00000166848, ENSG00000167774, ENSG00000168852, ENSG00000174840, ENSG00000176124,
ENSG00000180071, ENSG00000180385, ENSG00000181135, ENSG00000181222, ENSG00000186301, ENSG00000186448, ENSG00000187534, ENSG00000188223, ENSG00000196096, ENSG00000196295, ENSG00000196605, ENSG00000196951, ENSG00000197099, ENSG00000197182, ENSG00000197536, ENSG00000197912, ENSG00000200084, ENSG00000204860, ENSG00000205464, ENSG00000205534, ENSG00000206828, ENSG00000213888, ENSG00000214106, ENSG00000214439, ENSG00000215154,
ENSG00000215440, ENSG00000215447, ENSG00000220412, ENSG00000220804, ENSG00000223508, ENSG00000223635, ENSG00000223734, ENSG00000223745, ENSG00000224032, ENSG00000224157, ENSG00000224358, ENSG00000224418, ENSG00000224467, ENSG00000224505, ENSG00000225506, ENSG00000225806, ENSG00000225850, ENSG00000225880, ENSG00000226864, ENSG00000226912, ENSG00000227036, ENSG00000227492, ENSG00000227775, ENSG00000228175, ENSG00000228274,
ENSG00000228288, ENSG00000228293, ENSG00000228327, ENSG00000228350, ENSG00000228801, ENSG00000228903, ENSG00000229155, ENSG00000229388, ENSG00000229947, ENSG00000230658, ENSG00000231170, ENSG00000231770, ENSG00000232022, ENSG00000232412, ENSG00000233058, ENSG00000233396, ENSG00000233509, ENSG00000233639, ENSG00000233937, ENSG00000235159, ENSG00000235214, ENSG00000235354, ENSG00000235501, ENSG00000235790, ENSG00000235944,
ENSG00000236153, ENSG00000236519, ENSG00000236617, ENSG00000236677, ENSG00000236751, ENSG00000237298, ENSG00000238166, ENSG00000239969, ENSG00000240006, ENSG00000242073, ENSG00000242242, ENSG00000242337, ENSG00000245322, ENSG00000245750, ENSG00000245958, ENSG00000247199, ENSG00000247324, ENSG00000248925, ENSG00000249540, ENSG00000249599, ENSG00000250222, ENSG00000250299, ENSG00000250622, ENSG00000251131, ENSG00000251535,
ENSG00000251569, ENSG00000252211, ENSG00000253582, ENSG00000253603, ENSG00000253695, ENSG00000254635, ENSG00000254732, ENSG00000254860, ENSG00000254929, ENSG00000255073, ENSG00000255104, ENSG00000255198, ENSG00000255292, ENSG00000255508, ENSG00000255513, ENSG00000255568, ENSG00000255663, ENSG00000256028, ENSG00000256100, ENSG00000256206, ENSG00000256377, ENSG00000256591, ENSG00000256632, ENSG00000256825, ENSG00000256843,
ENSG00000257489, ENSG00000257800, ENSG00000257921, ENSG00000258017, ENSG00000258311, ENSG00000258465, ENSG00000258539, ENSG00000258655, ENSG00000258658, ENSG00000258674, ENSG00000258704, ENSG00000258957, ENSG00000258999, ENSG00000259066, ENSG00000259164, ENSG00000259171, ENSG00000259424, ENSG00000259467, ENSG00000259522, ENSG00000259595, ENSG00000259687, ENSG00000259826, ENSG00000259943, ENSG00000260018, ENSG00000260170,
ENSG00000260213, ENSG00000260233, ENSG00000260281, ENSG00000260285, ENSG00000260342, ENSG00000260404, ENSG00000260565, ENSG00000260729, ENSG00000260735, ENSG00000260778, ENSG00000261067, ENSG00000261071, ENSG00000261242, ENSG00000261423, ENSG00000261431, ENSG00000261884, ENSG00000261886, ENSG00000262001, ENSG00000262099, ENSG00000262481, ENSG00000262633, ENSG00000262660, ENSG00000262879, ENSG00000263020, ENSG00000263620,
ENSG00000263809, ENSG00000263884, ENSG00000264187, ENSG00000264538, ENSG00000264920, ENSG00000265257, ENSG00000266904, ENSG00000266933, ENSG00000267001, ENSG00000267002, ENSG00000267110, ENSG00000267140, ENSG00000267261, ENSG00000267314, ENSG00000267340, ENSG00000267360, ENSG00000267395, ENSG00000267446, ENSG00000267477, ENSG00000267740, ENSG00000268107, ENSG00000268364, ENSG00000268400, ENSG00000268750, ENSG00000269054,
ENSG00000269388, ENSG00000269590, ENSG00000269859, ENSG00000269921, ENSG00000270024, ENSG00000270136, ENSG00000270316, ENSG00000271040, ENSG00000271855, ENSG00000271991, ENSG00000272146, ENSG00000272172, ENSG00000272195, ENSG00000272205, ENSG00000272459, ENSG00000272523, ENSG00000272556, ENSG00000272562, ENSG00000272617, ENSG00000272645, ENSG00000272662, ENSG00000272663, ENSG00000272677, ENSG00000272721, ENSG00000272741,
ENSG00000272822, ENSG00000272853, ENSG00000272916, ENSG00000272994, ENSG00000273154, ENSG00000273155, ENSG00000273249, ENSG00000273269, ENSG00000273270, ENSG00000273345, ENSG00000273432, ENSG00000273674, ENSG00000274086, ENSG00000274430, ENSG00000274760, ENSG00000275198, ENSG00000275646, ENSG00000275674, ENSG00000276089, ENSG00000276784, ENSG00000277524, ENSG00000277602, ENSG00000277830, ENSG00000278013, ENSG00000278077,
ENSG00000278952, ENSG00000279114, ENSG00000279257, ENSG00000279259, ENSG00000279283, ENSG00000279329, ENSG00000279613, ENSG00000279691, ENSG00000279742, ENSG00000279865, ENSG00000279879, ENSG00000279886, ENSG00000279901, ENSG00000280187, ENSG00000280331, ENSG00000280426, ENSG00000280440, ENSG00000280671, ENSG00000280987, ENSG00000281010, ENSG00000281501, ENSG00000282682, ENSG00000282870, ENSG00000282988, ENSG00000283189,
ENSG00000283352, ENSG00000283515, ENSG00000283549, ENSG00000283563, ENSG00000283590, ENTPD1-AS1, ENTPD3-AS1, ENY2, EOLA2, EOLA2-DT, EP300, EP400, EPB41L4B, EPB41L5, EPC2, EPCIP-AS1, EPG5, EPN1, EPRS1, EPS15, EPS8, ERCC1, ERCC2, ERCC3, ERCC5,
ERCC6L2, ERCC6L2-AS1, ERFE, ERG28, ERGIC2, ERGIC3, ERH, ERI1, ERICH1, ERICH6, ERICH6-AS1, ERLEC1, ERLIN2, ERMARD, ERN1, ERP27, ERVK3-1, ESS2, ESYT1, ETF1, ETFA, ETFBKMT, ETFRF1, ETV2, ETV4,
ETV5, EVA1B, EWSR1, EXD2, EXD3, EXO1, EXOC2, EXOC5, EXOC7, EXOG, EXOSC1, EXOSC2, EXOSC3, EXOSC4, EXOSC5, EXOSC6, EXOSC7, EXOSC9, EXTL3, EYA3, EZH1, F8, FAAP20, FADS2, FAF1,
FAF2, FAHD2A, FAM107A, FAM110A, FAM114A1, FAM114A2, FAM120B, FAM133B, FAM13A, FAM13B, FAM149B1, FAM161B, FAM174A, FAM174A-DT, FAM174C, FAM187A, FAM193A, FAM193B, FAM219A, FAM220A, FAM222A, FAM222B, FAM227A, FAM227B, FAM228B,
FAM229B, FAM3C, FAM43A, FAM50B, FAM86C2P, FAM86FP, FAM86JP, FAM89B, FAM8A1, FAM91A1, FANCA, FANCD2, FANCM, FARSA, FASTKD4, FASTKD5, FAT1, FBXL12, FBXL14, FBXL17, FBXL18, FBXL20, FBXL5, FBXL9P, FBXO15,
FBXO16, FBXO17, FBXO22, FBXO25, FBXO28, FBXO31, FBXO32, FBXO38, FBXO42, FBXO43, FBXO45, FBXO46, FBXO5, FBXO8, FBXW11, FBXW2, FBXW7, FCF1, FCHSD2, FDFT1, FDXACB1, FDXR, FEM1A, FEM1C, FERRY3,
FGFR1OP2, FGFR4, FHIP1A, FHIP1A-DT, FHIP1B, FHL1P1, FIBP, FIZ1, FKBP3, FKBPL, FLCN, FLJ30679, FMC1, FMNL3, FMR1, FMR1-AS1, FNBP1, FNDC3B, FNTB, FO704657.1, FOS, FOXA1, FOXJ3, FOXK1, FOXK2,
FOXN2, FOXO3, FOXRED1, FPGS, FRA10AC1, FRAT1, FRAT2, FRG1, FRG1-DT, FRG1BP, FRG1HP, FRMD6, FRS2, FRS3, FSCN1, FSIP1, FTL, FTO, FUBP3, FUNDC2, FUZ, FXR2, FYTTD1, FZD5, FZR1,
G6PC3, GABARAP, GABPA, GAK, GALE, GALK2, GALNT10, GAN, GAR1, GAR1-DT, GAREM2, GARIN5A, GARS1, GATAD2A, GATB, GATC, GBA1, GBA2, GCC2, GCFC2, GCLM, GDF15, GDF5, GDI2, GDPD5,
GEMIN7, GET3, GET4, GFER, GFI1B, GFM1, GFM2, GFOD3P, GGA1, GGA2, GGA3, GGCT, GGH, GGNBP2, GGPS1, GGT7, GHITM, GID4, GIGYF2, GIN1, GINS1, GINS4, GIPC1, GLB1L, GLI4,
GLIPR1L2, GLIS3, GLMN, GLOD4, GLRX5, GLUD1P2, GLUD1P3, GLUL, GLYATL1-AS1, GLYCTK, GMCL1, GMEB2, GMFB, GMPPA, GMPR2, GNA11, GNAI2, GNAI3, GNAL, GNAS, GNB1, GNB2, GNL1, GNPTG, GNRHR2,
GOLGA1, GOLGA3, GOLGA5, GOLM2, GON7, GORASP1, GORASP2, GOSR1, GOSR2, GOT1, GOT1-DT, GOT2, GPALPP1, GPAM, GPANK1, GPATCH2, GPATCH3, GPBP1L1, GPC4, GPCPD1, GPKOW, GPR108, GPR137, GPR146, GPR158,
GPR19, GPS2, GPSM1, GPT2, GRB7, GRIA2, GRK4, GRK6, GRM2, GRPEL2, GRPR, GRWD1, GSE1, GSPT1, GSR, GSTCD, GSTO2, GSTP1, GTF2B, GTF2H1, GTF2H2C, GTF2H3, GTF2H4, GTF2I, GTF2IP12,
GTF2IP4, GTF3C2, GTF3C2-AS2, GTF3C3, GTF3C5, GTPBP3, GTPBP4, GUCD1, GUSB, GUSBP1, GVQW3, GXYLT1, GZF1, H1-0, H1-10, H2AC12, H2AC7, H2AZ1, H2BC12, H2BC18, H2BC26, H3-3A, H3-3B, H4C11, H4C3,
H6PD, HACD3, HACL1, HAP1, HARBI1, HARS1, HARS2, HASPIN, HAT1, HAUS4, HAUS6, HBP1, HCCS, HCCS-DT, HCFC1, HCFC1R1, HCG15, HDAC1, HDAC4, HDAC4-AS1, HDAC7, HDAC8, HDGF, HDGFL2, HDHD2,
HDLBP, HEATR5A, HEATR5A-DT, HECA, HECTD1, HECTD3, HELLS, HELQ, HEMK1, HERC1, HERC3, HERPUD2, HERPUD2-AS1, HEXA, HEXA-AS1, HEXD, HEXIM1, HEXIM2, HIBADH, HIBCH, HIF1A, HIF1AN, HIKESHI, HINT1, HIRA,
HIVEP1, HM13, HM13-AS1, HMBOX1, HMG20B, HMGB1, HMGB2, HMGCL, HMGN2, HMGN5, HMGXB3, HMGXB4, HNF1A-AS1, HNRNPA0, HNRNPD, HNRNPDL, HNRNPH3, HNRNPK, HNRNPUL1, HOOK2, HOTAIRM1, HOXA1, HOXA7, HPCAL1, HPF1,
HPS4, HPS5, HRAS, HS1BP3, HSBP1, HSD11B1L, HSF1, HSF2BP, HSP90AA1, HSP90AB1, HSPA12A, HSPA4, HSPA6, HSPB6, HSPBP1, HSPD1, HSPE1, HSPE1-MOB4, HSPG2, HSPH1, HTD2, HTR5A, HTRA2, HTT, HTT-AS,
HUS1, HUWE1, HYAL2, HYCC2, IARS2, ICE1, ICE2, ICMT, ICMT-DT, ID2, ID2-AS1, ID4, IDH3B, IDNK, IER2, IER3, IER5, IER5L, IFRD1, IFRD2, IFT140, IFT172, IFT20, IFT38, IFT56,
IFT57, IFT74, IFT74-AS1, IFTAP, IGF1R, IGHMBP2, IK, ILF2, ILF3, ILF3-DT, IMPA2, IMPACT, INAFM1, INAVA, ING1, ING3, ING4, INKA2, INO80B, INO80B-WBP1, INO80C, INPPL1, INSR, INTS1, INTS10,
INTS12, INTS13, INTS14, INTS15, INTS4, INTS5, INTS6, INTS6-AS1, INTS9, IP6K2, IPO4, IPO8, IPO9, IPO9-AS1, IPPK, IQCC, IQCH, IQCK, IQGAP2, IRAG1-AS1, IREB2, IRF2, IRF2-DT, IRF2BPL, IRF7,
IRS2, ISCU, ISG20L2, ISLR2, IST1, ISY1, ISY1-RAB43, ISYNA1, ITFG1, ITGA7, ITGAE, ITGB1, ITGB1-DT, ITGB1BP1, ITGB3BP, ITM2C, ITSN2, IZUMO4, JADE1, JAK1, JMJD4, JMY, JOSD2, JPT2, JPX,
JRK, JUNB, JUP, KANSL3, KARS1, KAT5, KAT6A, KAT6B, KAT8, KATNBL1, KAZALD1, KBTBD11-OT1, KBTBD4, KBTBD6, KBTBD6-DT, KBTBD7, KCMF1, KCNB1, KCNIP2, KCNIP2-AS1, KCNJ4, KCNQ1OT1, KCNQ2, KCTD10, KCTD18,
KCTD19, KCTD5, KCTD6, KCTD9, KDELR1, KDM1A, KDM3A, KDM3B, KDM4B, KDM4D, KDM5A, KDM5C, KDSR, KEAP1, KHNYN, KIAA0586, KIAA0753, KIAA1143, KIAA1328, KIF15, KIF1B, KIF21A, KIF22, KIF27, KIF2A,
KIF9, KIFC2, KIZ, KLC1, KLC2, KLC4, KLF10, KLF6, KLHDC10, KLHDC2, KLHDC4, KLHDC8B, KLHL12, KLHL18, KLHL20, KLHL21, KLHL24, KLHL7, KLHL8, KLLN, KMT2A, KMT2B, KMT5A, KNL1, KNOP1,
KNSTRN, KNTC1, KPNA1, KPNA3, KPNB1, KPNB1-DT, KRABD3, KRR1, KXD1, KYAT3, LACTB, LACTB2-AS1, LAMC1, LAMP1, LAMTOR1, LAMTOR2, LAMTOR3, LAMTOR5, LAMTOR5-AS1, LANCL2, LAPTM4A, LARP4, LARS1, LARS2, LAS1L,
LATS2, LDAH, LEMD1, LEMD2, LEMD3, LEO1, LETM1, LETMD1, LGI4, LIAS, LIG1, LIG3, LIG4, LIN37, LIN52, LINC00680, LINC00853, LINC00857, LINC00957, LINC01089, LINC01091, LINC01128, LINC01409, LINC01431, LINC01547
